# mitochondrial outer membrane translocase complex assembly

Organism: Xenopus tropicalis
Source: Gene Ontology annotations
Aspect: biological process
Evidence codes: IBA biological aspect of ancestor

The aggregation, arrangement and bonding together of a set of components to form a mitochondrial outer membrane translocase complex.

Genes annotated directly (3):
- mtx3 (metaxin 3): involved in, IBA
- mtx2 (metaxin 2): involved in, IBA
- mtx1 (metaxin 1): involved in, IBA

Identifier: GO:0070096
Synonyms: mitochondrion outer membrane translocase complex assembly; TOM complex assembly
Parent terms: is a protein-containing complex assembly; part of outer mitochondrial membrane organization
